# alcoholic pancreatitis

Organism: Rattus norvegicus
Source: Alliance of Genome Resources disease annotations
Evidence codes: IEA electronic annotation

Acute or chronic INFLAMMATION of the PANCREAS due to excessive ALCOHOL DRINKING. Alcoholic pancreatitis usually presents as an acute episode but it is a chronic progressive disease in alcoholics.

Associated genes (6):
- Cck (cholecystokinin): marker via orthology, IEA based on CCK (Hsa)
- Vwf (von Willebrand factor): marker via orthology, IEA based on VWF (Hsa)
- Ugt1a8 (UDP glucuronosyltransferase family 1 member A8): implicated via orthology, IEA based on UGT1A7 (Hsa)
- Ca2 (carbonic anhydrase 2): implicated via orthology, IEA based on CA2 (Hsa)
- Ugt1a7c (UDP glucuronosyltransferase 1 family, polypeptide A7C): implicated via orthology, IEA based on UGT1A7 (Hsa)
- Cftr (CF transmembrane conductance regulator): implicated via orthology, IEA based on CFTR (Hsa)

Identifier: DOID:4988
Parent terms: is a pancreatitis; is a Alcohol-Related Disorders
